POU3F1 (POU class 3 homeobox 1)
Homo sapiens, ChEA3 tissue library, ovary

Content: genes co-expressed with the factor in samples of this tissue

Co-expressed genes (300):
GPR148, GS1-111G14.1, LRRC3C, CTB-14A14.1, TMEM121B, NMRK2, OR2W2P, TNRC18P2, PTRH1, RP11-795J1.2, HNRNPA1P25, ZNF205, MRPS21P7, RP11-343C2.9, RP11-291O7.1, PRL, SEPHS1P4, CICP7, NRGN, MPPE1P1, RHBDL1, UBALD1, PCDHA1, CTD-2302A16.2, SAC3D1,
CCDC78, ANTKMT, MAG, HAGHL, AMH, CCT8L1P, ABHD17A, RP11-666O2.1, PRR22, MLST8, ZNF598, RP4-612B18.3, PRSS38, ALX4, RP13-395E19.2, PPAN, DDX54, DNLZ, CCDC34, SPATA25, ADAT3, PGP, OR2A1, CHTF18, MXRA5Y,
ARMC5, FOXB2, TMEM259, LRRC4B, NRXN2, MAFIP, MZT2B, STUB1, GAS2L1, ADRA1D, RP11-104C4.2, TGFBR3L, TIMM13, SF3A2, TEDC2, TMEM89, C10orf62, TP53I13, TCF3, DVL3, RP11-350O14.18, GUCY2D, POLR2E, DNPH1, CTU1,
HES4, TELO2, MEX3D, PAM16, CD320, PCSK1N, RP11-274B21.3, TSR3, SCAND1, LRRC26, MBD3, RP11-192H23.4, AC012358.4, NUBP2, USH1G, CTD-2139B15.1, VASN, FAM166AP6, NOC2LP1, DTX1, BCRP3, KIAA2013, GP1BB, NT5M, PGM5P4,
BHLHA9, TLE5, ZNF414, ADISSP, TEDC1, B3GAT3, ZNF668, GPR45, REXO1, CITED4, ATP5F1D, ARX, RP11-403B2.3, PCDH8, C1orf122, PDF, OR2C1, C11orf86, FLYWCH2, ADGRB2, IMP3, MTND3P7, VWFP1, LSM7, RIBC1,
RP11-460E7.8, ZNF786, RARRES2P11, FOXD4, NPDC1, C15orf40, CMTM5, DOHH, COMTD1, ONECUT2, DNASE1L2, SLC38A9, NELFB, RP11-434D2.11, SEPTIN5, PRSS57, INTS1, CAMK2N2, IRX1P1, ATP6V0C, RP11-736N17.11, SSNA1, SLC22A14, LORICRIN, AC009517.2,
FAM174C, RAB11B, ST8SIA2, CYP46A4P, BHLHE23, METTL26, RBMXL3, SNAI1P1, AL034550.1, ENDOG, MCRIP2, TRIL, E4F1, GAL, LCN10, METRN, IZUMO4, ZNHIT2, KRABD3, CTD-2666L21.3, SIVA1, PRKAR1B, CCDC85B, RP11-69A21.2, RP11-404P21.9,
WDR18, SEBOX, WDR25, FOXD4L1, SSPOP, C1QL4, DUX4L32, GOLGA2P7, TMEM238, BRAT1, HPCAL1, SIRT6, PRR23A, TSSC4, RP11-85L21.5, NOTCH3, NDUFS6, GPX4, NICOL1, MATK, DYNC2I2, WDR90, SRM, PFN3, UQCR11,
RP11-166O4.4, SAPCD2P4, NKX2-5, WDR24, TLE2, SLX1A, DNAAF5, ASPHD1, GRM4, MRPL4, MRPS34, ADAMTS10, FOXP4, FASTK, HCG4P8, SLC2A4RG, NAA60, ANKRD13B, UNKL, RNF126, PPDPFL, PPP1R35, DMWD, LDB1, FABP7P2,
PAXX, PCOLCE, FAM229A, TTYH3, MMP17, PKMYT1, ELOBP3, CCDC124, PHLDA2, RP1-215K18.4, INKA1, SNRPCP6, PKDCC, NDUFV1, DPYSL4, RPS5P7, CLCN7, ACTR3BP5, BCAN, ZFPM1, ZFP57, PDK2, STUM, RP11-87N24.1, TMEM132A,
RP13-608F4.5, CSNK1G2, ALK, MZT2A, WDR6, HOXD11, NTSR1, SOCS1, CREBBP, AC112497.1, FAAP100, KRT10, PODXL2, RP11-196G11.1, CYP26B1, UFSP1, ECI1, PPY2P, TUBB8P9, ROR2, KCP, MGRN1, CCNQ, TAF1C, SLC10A3,
GRIN3B, INTS15, PEX39, PNPLA2, STRA13, POLR3H, DUS3L, RTN4R, SMIM45, TMEM132E, GARS1P1, CCDC71, BBS5, FDX2, MCAT, DUSP9, INAFM1, TXNL4A, RP11-498M14.2, KLF14, TSC2, CPLX1, AXIN1, KCNC1, RNPS1
